DGT (HMDB01440)
Homo sapiens, Enrichr library HMDB Metabolites

Set type: enzymes and proteins linked to a metabolite
Resource: http://www.hmdb.ca/downloads

Genes (29):
POLH, UCKL1, UCK1, POLQ, POLE4, POLE, ITPA, POLD1, UCK2, REV3L, POLG, POLM, POLD3, TENT4A, POLE3, NME7, POLL, NME1, POLE2, POLI, MYBBP1A, POLB, NME6, NME2, PKM,
POLA1, NME4, PKLR, POLK
